# PMC8226033-Table 8.XLSX-CC-Up-Unnamed 12

Organism: Homo sapiens
Source: Enrichr library Rummagene signatures
Set type: gene sets mined from supplementary tables of open-access papers
Resource: https://rummagene.com/

Labelled up (216):
NUP85, FBXO28, XRCC1, NUP98, ZWINT, ERCC1, LIG4, ZNF276, HNRNPA2B1, PURA, TERF1, TPR, SEC13, MCM6, MCM5, MCM4, PDS5A, SMC6, ATRX, LRWD1, PSEN1, SCMH1, NSMCE2, NUP107, DDB1,
LRIF1, DYNC1I1, CTC1, DNMT3A, SUGT1, HIRA, PPP1CA, PPP1R10, TEN1, THOC2, MAD1L1, INCENP, SIRT2, APEX1, APC, XPO1, TFIP11, UPF1, CSNK1A1, PDS5B, DYNC1LI2, SETX, DNMT1, NDEL1, CENPC,
RAD50, SLX4, PRKDC, NDE1, DCLRE1A, POLD1, ALYREF, WRNIP1, PCNA, KAT2B, SMG6, FEN1, PPP2R5C, CENPB, ACD, PPP2R5A, ZBTB48, DCTN1, H3-3A, BUB3, UVRAG, MEAF6, NCAPD2, WDR82, ZNFX1,
WRAP53, HAT1, TNKS2, RCC2, RNF8, ORC3, DYNLL1, DCTN2, WRN, ORC4, ORC2, EZH1, MCM7, PPP2CA, CLASP1, HSF1, MSH2, NHP2, SUMO3, XRCC5, TERF2, TOX4, TELO2, RAD21, NGDN,
PPP2R1A, ANAPC16, SALL1, TP53BP1, RAD17, DCTN6, AHCTF1, PTGES3, TRAPPC12, NOAZFP, MAD2L1, CBX1, PPP1CC, SPAG5, PAFAH1B1, POT1, RPA1, ATM, STAG1, NABP2, CKAP5, SUN2, DHX36, KDM4A, TNKS,
SPOUT1, ORC5, CBX5, PHF6, RASSF2, TEP1, DCTN3, H3-5, NSMCE1, HMBOX1, KDM4C, DCTN5, RPA2, XRCC6, ZNF207, NABP1, CTCF, MIS12, SKA2, RAD51D, CFDP1, NUDCD2, KDM1A, CDC73, KMT5C,
KAT8, STAG2, BOD1L2, DAXX, MBD5, XRCC3, SEH1L, DYNLT3, THOC7, DOT1L, HJURP, SMC1A, ZW10, SSB, MRE11, THOC1, KMT5B, SMC3, BAZ1B, SMCHD1, MEN1, RIF1, GPATCH11, TERF2IP, PARP1,
NBN, WAPL, PPP2CB, PML, RANGAP1, DCLRE1B, NCAPD3, BRCA2, GAR1, HNRNPU, PPP1R12A, SUV39H1, NUP133, SMC5, MBD6, NAT10, ATR, DCLRE1C, DCTN4, KANSL1, PHF2, PSEN2, DYNC1LI1, CLIP1, CHAMP1,
CENPT, RTEL1, SIN3A, PPP1CB, FMR1, SS18L1, NSMCE4A, THOC5, ERCC4, CLASP2, BOD1, POLR2B, CBX3, THOC3, CENPV, NUP160

Study: PMC8226033
